Set: pyrimidines
Species: Homo sapiens
Database: Harmonizome dataset Phosphosite Textmining Biological Term Annotations
Description: Any compound having a pyrimidine as part of its structure. (Chemical Entities of Biological Interest Ontology, CHEBI_39447)
Set type: biological term
Association: protein-biological term associations by occurrence of biological term in abstracts of publications describing phosphosite on protein
Measurement: association by text-mining

Genes (120):
- ABI1 (abl interactor 1)
- ABL1 (ABL proto-oncogene 1, non-receptor tyrosine kinase)
- ACACA (acetyl-CoA carboxylase alpha)
- ADRB2 (adrenoceptor beta 2)
- AKT1 (AKT serine/threonine kinase 1)
- AKT1S1 (AKT1 substrate 1)
- AR (androgen receptor)
- ATF2 (activating transcription factor 2)
- ATM (ATM serine/threonine kinase)
- AURKA (aurora kinase A)
- AURKB (aurora kinase B)
- BAD (BCL2 associated agonist of cell death)
- BCAR1 (BCAR1 scaffold protein, Cas family member)
- BCR (BCR activator of RhoGEF and GTPase)
- CAD (carbamoyl-phosphate synthetase 2, aspartate transcarbamylase, and dihydroorotase)
- CASP9 (caspase 9)
- CD200R1 (CD200 receptor 1)
- CDK1 (cyclin dependent kinase 1)
- CDK2 (cyclin dependent kinase 2)
- CHEK1 (checkpoint kinase 1)
- CRKL (CRK like proto-oncogene, adaptor protein)
- CRYAB (crystallin alpha B)
- CSF2RB (colony stimulating factor 2 receptor subunit beta)
- CSNK2A1 (casein kinase 2 alpha 1)
- CSNK2A2 (casein kinase 2 alpha 2)
- CTNNB1 (catenin beta 1)
- DEK (DEK proto-oncogene)
- DOK2 (docking protein 2)
- EEF2 (eukaryotic translation elongation factor 2)
- EGFR (epidermal growth factor receptor)
- EIF4EBP1 (eukaryotic translation initiation factor 4E binding protein 1)
- ERBB3 (erb-b2 receptor tyrosine kinase 3)
- FLI1 (Fli-1 proto-oncogene, ETS transcription factor)
- FOXO3 (forkhead box O3)
- FYN (FYN proto-oncogene, Src family tyrosine kinase)
- GRIN1 (glutamate ionotropic receptor NMDA type subunit 1)
- GSK3B (glycogen synthase kinase 3 beta)
- H2AX (H2A.X variant histone)
- H3C1 (H3 clustered histone 1)
- HCN4 (hyperpolarization activated cyclic nucleotide gated potassium channel 4)
- HSF1 (heat shock transcription factor 1)
- HSP90AB1 (heat shock protein 90 alpha family class B member 1)
- IGF1R (insulin like growth factor 1 receptor)
- IKBKB (inhibitor of nuclear factor kappa B kinase subunit beta)
- INPPL1 (inositol polyphosphate phosphatase like 1)
- ITGB3 (integrin subunit beta 3)
- ITPR1 (inositol 1,4,5-trisphosphate receptor type 1)
- JAK2 (Janus kinase 2)
- JUN (Jun proto-oncogene, AP-1 transcription factor subunit)
- KCNH2 (potassium voltage-gated channel subfamily H member 2)
- KCNJ2 (potassium inwardly rectifying channel subfamily J member 2)
- KCNMA1 (potassium calcium-activated channel subfamily M alpha 1)
- KIT (KIT proto-oncogene, receptor tyrosine kinase)
- LCK (LCK proto-oncogene, Src family tyrosine kinase)
- LGALS3 (galectin 3)
- LRRK2 (leucine rich repeat kinase 2)
- LYN (LYN proto-oncogene, Src family tyrosine kinase)
- MAP2K1 (mitogen-activated protein kinase kinase 1)
- MAPK1 (mitogen-activated protein kinase 1)
- MAPK14 (mitogen-activated protein kinase 14)
- MAPK3 (mitogen-activated protein kinase 3)
- MAPK8 (mitogen-activated protein kinase 8)
- MAPK9 (mitogen-activated protein kinase 9)
- MAPT (microtubule associated protein tau)
- MET (MET proto-oncogene, receptor tyrosine kinase)
- MTOR (mechanistic target of rapamycin kinase)
- MYL12B (myosin light chain 12B)
- NBN (nibrin)
- NDRG1 (N-myc downstream regulated 1)
- NFAT5 (nuclear factor of activated T cells 5)
- NFKBIA (NFKB inhibitor alpha)
- NFKBIB (NFKB inhibitor beta)
- NOS3 (nitric oxide synthase 3)
- PAG1 (phosphoprotein membrane anchor with glycosphingolipid microdomains 1)
- PDGFRB (platelet derived growth factor receptor beta)
- PLD2 (phospholipase D2)
- POLDIP3 (DNA polymerase delta interacting protein 3)
- POLR2A (RNA polymerase II subunit A)
- PPARA (peroxisome proliferator activated receptor alpha)
- PPP1CA (protein phosphatase 1 catalytic subunit alpha)
- PPP1R1B (protein phosphatase 1 regulatory inhibitor subunit 1B)
- PPP2CA (protein phosphatase 2 catalytic subunit alpha)
- PRKAA1 (protein kinase AMP-activated catalytic subunit alpha 1)
- PRKAA2 (protein kinase AMP-activated catalytic subunit alpha 2)
- PRKCA (protein kinase C alpha)
- PRKCD (protein kinase C delta)
- PRKDC (protein kinase, DNA-activated, catalytic subunit)
- PTK2 (protein tyrosine kinase 2)
- PTK2B (protein tyrosine kinase 2 beta)
- PTPN1 (protein tyrosine phosphatase non-receptor type 1)
- PXN (paxillin)
- RACGAP1 (Rac GTPase activating protein 1)
- RMDN3 (regulator of microtubule dynamics 3)
- RPS6 (ribosomal protein S6)
- RPS6KB1 (ribosomal protein S6 kinase B1)
- SFN (stratifin)
- SGK1 (serum/glucocorticoid regulated kinase 1)
- SLC25A4 (solute carrier family 25 member 4)
- SPTLC1 (serine palmitoyltransferase long chain base subunit 1)
- SRC (SRC proto-oncogene, non-receptor tyrosine kinase)
- SSB (small RNA binding exonuclease protection factor La)
- SSBP3 (single stranded DNA binding protein 3)
- STAT1 (signal transducer and activator of transcription 1)
- STAT3 (signal transducer and activator of transcription 3)
- STAT5A (signal transducer and activator of transcription 5A)
- STAT5B (signal transducer and activator of transcription 5B)
- STK4 (serine/threonine kinase 4)
- TFRC (transferrin receptor)
- TNK2 (tyrosine kinase non receptor 2)
- TNNI3 (troponin I3, cardiac type)
- TP53 (tumor protein p53)
- TP63 (tumor protein p63)
- UGT2B7 (UDP glucuronosyltransferase family 2 member B7)
- VAV1 (vav guanine nucleotide exchange factor 1)
- VIL1 (villin 1)
- WASF3 (WASP family member 3)
- WASL (WASP like actin nucleation promoting factor)
- WEE1 (WEE1 G2 checkpoint kinase)
- YAP1 (Yes1 associated transcriptional regulator)
- ZAP70 (zeta chain of T cell receptor associated protein kinase 70)
